Organism: Saccharomyces cerevisiae
Source: YeastEnrichr library GO Biological Process 2018
Set type: genes annotated to a Gene Ontology biological process

Genes (9):
- CDC73 (Cdc73p)
- CTR9 (Ctr9p)
- HPR1 (Hpr1p)
- LEO1 (Paf1-complex subunit LEO1)
- PAF1 (Paf1p)
- RTF1 (RNA polymerase-associated protein)
- SPT4 (transcription elongation factor SPT4)
- SPT5 (transcription elongation factor SPT5)
- THO2 (Tho2p)

Gene set: regulation of transcription elongation from RNA polymerase I promoter (GO:2001207)
